Organism: Canis lupus familiaris
Source: Gene Ontology annotations
Aspect: biological process
Evidence codes: IBA biological aspect of ancestor; IEA electronic annotation; ISS sequence or structural similarity

Genes annotated directly (2):
- A0A8I3P6Z7: involved in, IEA; IBA
- UCP2 (uncoupling protein 2): involved in, IEA; ISS

Genes annotated directly: involved in, IEA (7):
FIS1 GDAP1 MFF MIEF1 MTFP1 OPA1 SLC25A46

Genes annotated directly: involved in, IBA; IEA (5):
DNM1L, LOC119868890, MTFR1L, MTFR1, MTFR2

GO term: mitochondrial fission
The division of a mitochondrion within a cell to form two or more separate mitochondrial compartments.
Identifier: GO:0000266
Synonyms: mitochondrial division
Parent terms: is a mitochondrion organization; is a organelle fission
Child terms with annotated genes: mitochondrial membrane fission (1)
